# maltose catabolic process

Organism: Schizosaccharomyces pombe
Source: Gene Ontology annotations
Aspect: biological process
Evidence codes: IBA biological aspect of ancestor; IDA direct assay; IMP mutant phenotype

The chemical reactions and pathways resulting in the breakdown of the disaccharide maltose (4-O-alpha-D-glucopyranosyl-D-glucopyranose).

Genes annotated directly (2):
- agl1 (maltose alpha-glucosidase Agl1): involved in, IDA PMID:16911511; IMP PMID:24224056
- mal1 (maltase alpha-glucosidase Mal1): involved in, IBA

Identifier: GO:0000025
Synonyms: malt sugar catabolic process; malt sugar catabolism; maltose breakdown; maltose degradation
Parent terms: is a maltose metabolic process; is a disaccharide catabolic process
